Organism: Homo sapiens
Source: Harmonizome dataset DepMap CRISPR Gene Dependency
Set type: cell line
Association: gene-cell line associations by sensitivity of cell line to gene knockdown
Measurement: relative cell proliferation

Genes (778):
SMARCAD1, CHIT1, ARHGEF18, CCDC39, SLCO6A1, CPLANE1, GATA4, FMR1NB, TRPC3, ERLIN1, C1GALT1, DCAF16, RNF2, OR2A12, DMTF1, KRTAP12-3, ZNF366, TACC2, IL23R, ZNF404, EXTL1, GORAB, HOMER1, NUP210L, FOXO4,
LDHAL6B, KDM4E, MLH1, CUL5, ARAF, PPFIA1, MS4A13, H1-8, CSGALNACT1, SPRR3, CPXM2, RSF1, ZNF580, LYPD6, SMPX, FMO4, ZNF540, BBIP1, FCER2, SERPINB6, NEU3, RAB27A, HAND1, CRACD, PALM3,
IZUMO3, HDHD2, FMO5, CABCOCO1, DDX53, ABHD4, GCNT2, C2CD4B, ME1, C19orf81, MSGN1, SEC24A, IFI44, LATS1, DEFB126, CREB1, AKR1C2, HTN1, ATP10D, IFIT3, ZNF354B, FSBP, GAA, ADAMTS4, CAPSL,
SSX7, NTMT2, SRGAP1, OSCAR, EMILIN3, BBOX1, SEMA3A, UGGT2, EPB41L4A, IZUMO2, STARD5, SPAST, IMPACT, GGT5, EMB, TRIM7, TBX2, TCIM, CORO1C, LRP1B, XAGE2, SH3GLB1, ZC3H14, STMP1, MOB2,
CDCA2, DNM3, LRRC28, STOX2, SAXO1, FDXACB1, PHOX2B, NPHP1, ITPRIP, TNRC6A, ADRA1D, CFAP157, ZBTB8A, PRR11, CADPS2, CES5A, NMRAL1, ZFHX4, ZNF83, TMX4, PIGV, GJC1, WFDC10B, GUCY2C, GMPPA,
KANSL1L, LYSMD2, DCUN1D1, MUL1, PRKAA1, RAD18, PTPN14, CDH9, PPP1R1B, GPR143, TP53INP2, PREP, ASB1, CLNK, PRSS58, ST8SIA6, CCDC138, STX2, KIAA1586, INIP, GPC1, SEMG1, SPOCD1, NCK1, CXCL16,
NABP2, MYPOP, ZNF358, DAB1, GLUD1, TPTE2, DUS4L, FBXO15, NXPE4, CIMAP1B, TMEM101, USP33, HDAC6, RRP8, SUB1, GRAMD2A, PCDHA11, OR2M3, MARCKS, ADAM18, SLC12A8, ABCC8, KBTBD2, SPATA22, POU4F2,
MAGEB6, SLC25A43, TEDDM1, KCNIP1, EPB41L1, ALK, ZNF148, ZNF770, ZNF563, BTN3A3, GPR161, FNDC3B, MAPKAPK2, FGG, ATP13A5, SHC2, LSMEM1, SLC9A5, IL18, OR5P2, PCDHA3, RAPH1, BPI, LRRC56, ZNF561,
MT1A, ARHGAP27, LTN1, ZNF891, ZNF564, B4GALT7, TRIM47, SLC8B1, CD28, TNFRSF10A, TNFSF15, MPG, ANGPT1, ZNF813, PHKB, PCBD2, HSDL2, COLQ, SAR1B, UGT2B11, SLC38A11, SEC14L6, GGA3, MRAP2, CR2,
AASDH, PRR23A, TPP2, DAZL, PRSS23, CLMB, HS3ST3B1, SPESP1, ANP32D, CBLN2, MAP1LC3C, AGPAT4, LYZL6, SYNGR3, SMDT1, CPS1, AQP5, OTOR, PDE8A, DBF4B, OR4L1, MNS1, SP8, TFPT, FAM20A,
FBXO41, CFAP77, TMEM151A, DYNLT3, FNDC10, CLN3, EFCAB14, IFIT2, PPIF, IL11, MICAL2, RBM46, NEB, SDSL, ZBBX, CIMAP1C, OSR2, FZD7, DSCAM, SLC30A7, MGA, PTPN7, CCDC83, C2orf76, UTS2,
SCN9A, FAHD1, WHAMM, HPSE2, NUSAP1, MMP24, IRF3, METTL27, VMO1, FXR2, IRX5, BHLHE41, SOWAHA, TENT5B, SERTM1, RBMS3, CPNE5, SHD, CNPY2, GABRG2, CCNB2, MEX3B, IL12RB2, GDF9, OR2T8,
HPF1, NEDD4, PIWIL1, SEMA6D, TLE2, PIGM, TCEANC, SZRD1, GLB1L, ARHGEF28, SLC36A1, ARRDC5, RIMS1, PTK6, COL21A1, USP32, ZSCAN30, CLEC4E, OR2T6, AGTR1, HSD11B1, MYL5, CACNG4, MGMT, INAVA,
KIF17, NOS1, LINGO1, NHSL3, PHF6, PGM1, TDRD3, GABRB2, DIPK2B, GDPD5, PIGK, SCRG1, CYP4X1, RIF1, SIGIRR, NAV1, HTRA1, DVL2, AGBL1, CLHC1, C7orf33, KIR2DL4, DYDC1, ZNF257, AEBP2,
CCL28, ZNF695, GADL1, TRIM25, DEFB125, TTC12, PARPBP, FA2H, MAN2C1, POLK, PDE3A, ZNF557, LRSAM1, PIGY, CABP4, ZNF546, ZNF263, GZMK, CCNY, TRIM9, GSTM4, CCR4, NEIL3, CENPF, OR2A5,
ITGA5, ADNP, EPHB6, RXFP3, B4GALT4, DCAF4L1, TAOK2, EEIG1, PDE6B, OR9G4, SLC5A11, LCOR, F5, DLG2, MSH2, EEF1D, ZNF844, PKN3, SMIM24, TRMT11, DPYSL5, TMTC1, MPPED1, OR51D1, STK3,
MSI1, CACNA1F, CNTN3, ZEB1, MCOLN3, FBN3, MOBP, MARCHF10, GPATCH2L, LMOD3, APH1A, ZFP69, KCNE3, PFKFB1, ACTR3C, KMT2B, ZNF816, BPNT1, P2RX7, STRBP, SERF2, RALBP1, ENPP5, TSGA13, FAM194C,
MAP2K6, OR5T2, GAD1, COL12A1, HABP2, CIMIP2A, GNGT2, KCNE2, CHD6, HIKESHI, NLRP13, TAF9, TCL1B, ZNF26, FBXO3, PGP, HAT1, RBM44, SDS, SLC16A1, HAND2, TBC1D17, EXT1, FGR, ZSWIM8,
HOXC9, SBSPON, STON1, SLX4, STK40, MCRIP1, C20orf144, HNRNPH2, OSTF1, PDX1, AXIN1, DRG1, H4C7, OR10A4, WTIP, CNTN2, ZNF469, OLA1, CCL11, STC1, ARL10, NMS, HSD17B13, NXT2, ATP5MK,
OR1Q1, USP42, SH3BP5, GPLD1, GRINA, AFG1L, GNRH1, OR4F6, DNAH1, ADCY3, TRIP13, OR5P3, SBSN, PTPN21, FAM229A, FAM117B, POU5F2, SEPTIN14, OR5I1, CARD9, SWI5, DEFB135, APBB1, HSPB6, LHX5,
LTBP2, MYL4, UNC13B, CLDN6, IRX2, USP13, XAGE3, MSI2, ACTA1, STRN4, SLAMF8, GNB4, OR52A1, CHRM2, CATSPER3, SPTLC3, ASTN2, EIF4G3, PHF10, CLK2, ELMOD1, LGSN, ZFP57, TF, GLIS2,
CAVIN1, KLHDC8A, OR4K17, SCRN2, RBIS, FAM76A, ZMYND15, TRIM77, ZKSCAN3, OR10G4, C8orf34, PCDH15, OR51B6, THAP3, CCDC43, TUT4, USP49, CCDC146, SESN1, FUT9, SEC22C, OR5H2, SUMO1, IRGC, MAML3,
NUCKS1, SPINK6, STK4, L1TD1, ZNF841, OR10A7, FAM168A, FOXO3B, DPEP1, ITGA9, MYO3A, SLC44A5, DENND1A, UQCR11, TCTN2, ADH5, ZBTB2, FKBP11, GREM2, CHST2, TOMM70, SLMAP, DHDH, RPS27L, FBRSL1,
ASPNAT, TOP3B, CAB39, OR2W3, KCNN1, TBC1D21, EML4, MARCKSL1, ABHD13, NDST1, NSUN6, UBQLNL, MT1H, ANKRD34C, RYR3, RBFOX2, SCRIB, OR2M2, ZC3HC1, H1-2, POLE4, PPP1R3G, LCN10, ZRANB2, RD3L,
R3HCC1L, RCN2, CTSV, OR4P4, BAIAP2, CDK16, WSB2, CDK20, PDP1, ALDH1A2, ZNF77, OR5D16, PIGU, FNDC1, SYNCRIP, CCDC178, IL27RA, DOCK7, SIRPD, STRN3, KCNJ13, ABCC10, FAM117A, FAM47B, KRT1,
ABCD2, TRMT6, TAC1, AHDC1, PALMD, ZNF793, ODC1, KANK1, HROB, PABIR1, CLCC1, OR52M1, ARMCX2, USP1, MACC1, RAI14, HYI, SPATC1L, AKAP12, IGSF22, CHD2, NDST3, RWDD1, FAM89A, FASTKD2,
RSPH1, DLEC1, ENO2, KCNV2, LCE1D, PLEKHA6, OR52A5, ALG10B, PGBD4, GABRB3, FRMD4A, HOMER3, H2AC25, TRIM17, CYP4F12, ZNF135, PTGIS, PATE4, TMEM102, RAB23, ZNF430, MEDAG, DLC1, DTD1, C8orf82,
NDRG4, C11orf65, RAPGEF2, KLHL14, IL9, ZNF140, NCR1, DUSP3, WDR4, BPIFA1, EXT2, PPIL6, LRRC57, IGFL4, IRS2, BMPR1B, PTGS1, ADGRG4, MAST1, OR14A16, PPP1R12B, BMPR1A, OR52N5, TMEM35A, CDC20B,
SDF2L1, CPEB1, MYBPC1, OR8K5, PARP10, GARRE1, CRISP1, AP4S1, ZNF384, CDIN1, OR5M11, ARMC5, NANOS1, CALML6, ERLN, SPECC1, CD151, TRAPPC6B, HRK, TMEM17, G3BP2, INO80E, ENDOG, OR1J1, VMA21,
OR5K4, HRH1, GABRR1, CKAP2, NTN4, ZBTB37, ST6GALNAC4, CMC2, INTU, FAM53B, DOCK6, ESR1, TMEM184B, FAM220A, SMCO4, SCN2A, CRB1, AP1S3, RAX, NQO1, TUBD1, GLS2, ZNF81, TRDN, COX10,
RAB31, HOXB8, SLC22A13, TMED7, ZNF442, GP6, CXCR6, GXYLT2, ADGRL4, ST3GAL6, ZNF629, HSP90AB1, JARID2, FBXW4, DMPK, EIF3L, PPFIA2, GPNMB, MCAM, ZNF556, IGFBP7, ACVR2A, NAT1, EPHA5, CCPG1,
DOK4, SELENOS, CEND1

Gene list: LS
Neuroblastoma cell line (Cancer Dependency Map)
Link: https://depmap.org/portal/cell_line/ACH-001548
